# glycine import into mitochondrion

Organism: Sus scrofa
Source: Gene Ontology annotations
Aspect: biological process
Evidence codes: IBA biological aspect of ancestor; IEA electronic annotation

The process in which glycine is transported from the cytosol into the mitochondrial matrix.

Genes annotated directly (1):
- SLC25A38 (solute carrier family 25 member 38): involved in, IEA; IBA

Identifier: GO:1904983
Synonyms: transmembrane glycine transport from cytosol to mitochondrion
Parent terms: is a amino acid transmembrane transport; is a glycine transport; is a import into the mitochondrion; is a carboxylic acid transmembrane transport
